Disease: Malignant melanoma of choroid
Species: Homo sapiens
Database: DisGeNET, all sources
UMLS: C0346388
Class: Neoplastic Process

Score 0.3 or more (5):
GNA11, GNAQ, BAP1, SF3B1, CYSLTR2

Score 0.1 to 0.3 (2):
- LDLRAD4 (low density lipoprotein receptor class A domain containing 4)
- DDR2 (discoidin domain receptor tyrosine kinase 2)

Score below 0.1, mostly text-mined (20):
BRAF, TP53, BCL2, KYAT1, FGF2, IFNA2, MARCKS, MMP2, PIK3CA, PIK3CB, PIK3CD, PIK3CG, PLXNA2, MAPK8, TYRP1, VEGFA, HAT1, BAG3, PERP, OCM
